Organism: Homo sapiens
Source: Harmonizome dataset GO Biological Process Annotations 2015
Set type: biological process

Genes (31):
PDE6B, RHO, GNGT1, GRK1, GUCA1A, OPN4, RCVRN, SAG, PRKCA, RGS9BP, METAP2, GNAT1, GUCY2F, CNGB1, PDE6G, PCP2, GNB1, GUCY2D, CNGA1, FNTA, NMT2, GUCA1C, METAP1, GNB5, PPEF1,
NMT1, SLC24A1, PDE6A, RGS9, PRKCQ, GUCA1B

Gene set: rhodopsin mediated signaling pathway
The series of molecular signals generated as a consequence of excitation of rhodopsin by a photon and the events that convert the absorbed photons into a cellular response. (Gene Ontology, GO_0016056)
Link: http://amigo.geneontology.org/amigo/term/GO:0016056
